Organism: Macaca mulatta
Source: Gene Ontology annotations
Aspect: biological process
Evidence codes: IBA biological aspect of ancestor; IEA electronic annotation

Genes annotated directly (4):
- NR1D2 (nuclear receptor subfamily 1 group D member 2): involved in, IEA
- KLHL41 (kelch like family member 41): involved in, IBA
- DDX17 (DEAD-box helicase 17): involved in, IEA
- SIX1 (SIX homeobox 1): involved in, IEA

Further genes annotated to more specific terms (10):
- EPHB1 (EPH receptor B1)
- MYOCD (myocardin)
- SIX4 (SIX homeobox 4)
- MSTN (myostatin)
- GPC1 (glypican 1)
- KAT8 (lysine acetyltransferase 8)
- RBM24 (RNA binding motif protein 24)
- MEF2C (myocyte enhancer factor 2C)
- CYP26B1 (cytochrome P450 family 26 subfamily B member 1)
- AKIRIN1 (akirin 1)

GO term: regulation of skeletal muscle cell differentiation
Any process that modulates the frequency, rate or extent of skeletal muscle cell differentiation.
Identifier: GO:2001014
Parent terms: is a regulation of cell differentiation
Regulates: regulates skeletal muscle cell differentiation
Child terms with annotated genes: regulation of skeletal muscle fiber differentiation (2); negative regulation of skeletal muscle cell differentiation (5); positive regulation of skeletal muscle cell differentiation (5)
